# GO0051574 positive regulation of histone h3 k9 methylation

Organism: Mus musculus
Source: miEAA, miRWalk GO mature

microRNAs (4):
mmu-miR-136-5p mmu-miR-150-5p mmu-miR-155-5p mmu-miR-26a-5p
